Transcription export complex-2 (TREX-2)
Drosophila melanogaster, FlyBase gene groups

Identifier: FBgg0000605

Members (3):
- xmas (xmas)
- e(y)2 (enhancer of yellow 2)
- PCID2 (PCI domain-containing protein 2)
